Organism: Homo sapiens
Source: miEAA, miRTarBase mature

microRNAs (1):
hsa-miR-625-5p

microRNA set: PLEKHJ1
